# Septic Peritonitis

Organism: Rattus norvegicus
Source: Rat Genome Database disease ontology annotations
Evidence codes: IEP expression pattern; ISO sequence orthology

An inflammatory condition of the peritoneum that occurs secondary to microbial contamination.

Genes annotated directly (11):
- Clec4m (C-type lectin domain family 4 member M): susceptibility, ISO PMID:15583012
- Csf3 (colony stimulating factor 3): treatment, ISO PMID:8656607
- F2 (coagulation factor II, thrombin): severity, ISO PMID:18927430
- F5 (coagulation factor V): disease progression, ISO PMID:25690763
- Il27 (interleukin 27): exacerbates, ISO PMID:16880260
- Il6 (interleukin 6): IEP PMID:19897171
- Kl (Klotho): disease progression, ISO PMID:23364432
- Mir155 (microRNA 155): ISO PMID:28074870
- Pik3r1 (phosphoinositide-3-kinase regulatory subunit 1): treatment, ISO PMID:11850627
- Pten (phosphatase and tensin homolog): ameliorates, ISO PMID:21521784
- Serpinf1 (serpin family F member 1): ISO PMID:8869327

Identifier: DOID:9007367
Parent terms: is a peritonitis
